Kinase: ZAK (mitogen-activated protein kinase kinase kinase 20)
Species: Homo sapiens
Database: PTMsigDB
Category: kinase substrate sites from in vitro kinase-to-phosphosite screens

Substrates and sites (75):
- RPL18 (ribosomal protein L18): S130; T122
- SART1 (spliceosome associated factor 1, recruiter of U4/U6.U5 tri-snRNP): T430
- RUVBL2 (RuvB like AAA ATPase 2): T3; T7
- NUFIP2 (nuclear FMR1 interacting protein 2): S655
- CPSF6 (cleavage and polyadenylation specific factor 6): T331
- CALD1 (caldesmon 1): T80
- EIF3D (eukaryotic translation initiation factor 3 subunit D): S256
- RPL31 (ribosomal protein L31): T119
- CDV3 (CDV3 homolog): S8
- CDK11B (cyclin dependent kinase 11B): S283
- CLINT1 (clathrin interactor 1): T215
- G3BP1 (G3BP stress granule assembly factor 1): S253
- RPS3 (ribosomal protein S3): S35
- EIF3J (eukaryotic translation initiation factor 3 subunit J): S20; T33
- TKT (transketolase): S3
- RBMX (RNA binding motif protein X-linked): S267
- INF2 (inverted formin 2): S1201; T1206
- SRRM2 (serine/arginine repetitive matrix 2): S1401; S854; S864; T1655
- CNPY2 (canopy FGF signaling regulator 2): S74
- RSL24D1 (ribosomal L24 domain containing 1): S68
- ALDOA (aldolase, fructose-bisphosphate A): S354
- PA2G4 (proliferation-associated 2G4): S383
- BCLAF1 (BCL2 associated transcription factor 1): S196; T188
- RPL29 (ribosomal protein L29): S142
- HNRNPK (heterogeneous nuclear ribonucleoprotein K): S396
- UBAP2L (ubiquitin associated protein 2 like): S845
- SCAF11 (SR-related CTD associated factor 11): S743
- HDGF (heparin binding growth factor): S83
- HSPB1 (heat shock protein family B (small) member 1): S176; T180
- PEBP1 (phosphatidylethanolamine binding protein 1): T101
- TPI1 (triosephosphate isomerase 1): S97; S204
- RPL24 (ribosomal protein L24): S7
- RPS11 (ribosomal protein S11): T6
- HYPK (huntingtin interacting protein K): S65
- HNRNPA2B1 (heterogeneous nuclear ribonucleoprotein A2/B1): T140
- PYM1 (PYM1 exon junction complex associated factor): T121
- HDGFL2 (HDGF like 2): S399
- RPL19 (ribosomal protein L19): S13
- TUBA3D (tubulin alpha 3d): T82
- CHMP5 (charged multivesicular body protein 5): S86
- PCBP1 (poly(rC) binding protein 1): S111
- NOLC1 (nucleolar and coiled-body phosphoprotein 1): S638; S644
- KLC1 (kinesin light chain 1): T462
- SMARCA4 (SWI/SNF related BAF chromatin remodeling complex subunit ATPase 4): S1349
- MAP3K20 (mitogen-activated protein kinase kinase kinase 20): S339; T323; T328
- MYH9 (myosin heavy chain 9): S1713; S1916; T1313
- COX4I1 (cytochrome c oxidase subunit 4I1): S72
- ATP5F1A (ATP synthase F1 subunit alpha): S65
- CCDC124 (coiled-coil domain containing 124): S141
- RPL13 (ribosomal protein L13): S109
- CAT (catalase): S517; T511
- PRRC2C (proline rich coiled-coil 2C): T1244
- CHMP4B (charged multivesicular body protein 4B): T103
- DNAJC9 (DnaJ heat shock protein family (Hsp40) member C9): S215
- P0DN76: S7; T11
- ANXA1 (annexin A1): T227
- FUS (FUS DNA/RNA binding protein): S461
- NHSL3 (NHS like 3): S93
- EDF1 (endothelial differentiation related factor 1): T10
- RPS28 (ribosomal protein S28): S61; S39
- KPNA2 (karyopherin subunit alpha 2): T73
- NUP98 (nucleoporin 98 and 96 precursor): S683; T687
- YBX1 (Y-box binding protein 1): S165
- SF3B1 (splicing factor 3b subunit 1): S322
- HSPD1 (heat shock protein family D (Hsp60) member 1): S67; T61
- DYNLRB1 (dynein light chain roadblock-type 1): T67
- THRAP3 (thyroid hormone receptor associated protein 3): S232
- EIF4B (eukaryotic translation initiation factor 4B): T205
- H1-10 (H1.10 linker histone): S2
- SNRPC (small nuclear ribonucleoprotein polypeptide C): T11
- YBX3 (Y-box binding protein 3): S204; T366
- SUMO2 (small ubiquitin like modifier 2): S28
- TMSB10 (thymosin beta 10): S12
- NME1 (NME/NM23 nucleoside diphosphate kinase 1): T7
- P4HB (prolyl 4-hydroxylase subunit beta): S88
